# Sdha

Organism: Mus musculus
Source: miEAA, NPInter mature

microRNAs (5):
- mmu-miR-1897-3p
- mmu-miR-495-3p
- mmu-miR-666-3p
- mmu-miR-683
- mmu-miR-717
